Organism: Mus musculus
Source: Mouse Genome Informatics, Mammalian Phenotype annotations of single-gene genotypes

Genes whose perturbation gives this phenotype (1):
- Nfe2l2 (nuclear factor, erythroid derived 2, like 2): Nfe2l2<tm1Ywk>/Nfe2l2<tm1Ywk> PMID:27070823

Phenotype: decreased catalase level
reduction in the amount of the oxidoreductase that catalyzes the conversion of hydrogen peroxide to water and oxygen
Identifier: MP:0012652
Parent terms: is a abnormal catalase level; is a decreased enzyme/coenzyme level
